NFATC4 (nuclear factor of activated T cells 4)
Homo sapiens, ChEA3 tissue library, hematopoietic

Content: genes co-expressed with the factor in samples of this tissue

Co-expressed genes (300):
RP11-74C1.2, OR6C72P, ANTKMT, MTND4LP19, MXRA8, AEBP1, MMP2, IRS1, MRGPRF, FN1, PCDH18, NIBAN3, BRCC3, NT5E, BBS1, PDGFRB, CLMP, LPAR1, CA12, LAMC1, FKBP10, MMP14, DDR2, FSTL1, LOXL1,
CHPF, THBS2, KCNMA1, HOXC10, HTRA1, ITGB5, GAS6, RCN3, VEGFC, MTND5P21, EFEMP2, MTCO3P24, LTBP2, WNT5A, PRRX1, TXNL4A, STC2, COL6A1, LURAP1L, GNG12, VASN, COL1A2, PAX5, PRKCG, PCOLCE,
MRC2, FBN1, IGFBP6, CAVIN3, NIBAN2, B3GNT9, ADAMTS1, PITPNM2, AMOTL2, BACH2, KREMEN2, COL6A2, CDH11, SLC1A1, TCF3, FNDC4, PLXNA1, HIP1R, IGFBP3, RGMB, TUBB3, FAP, LOC440461, LRP1, IFNWP19,
DCBLD2, MEDAG, APBB2, FZD8, FOXD1, ASH2LP1, OR2A20P, PDGFRA, COPZ2, TGFBI, NTM, DTX1, TBX15, EDIL3, TPM2, COL16A1, PARVA, PDLIM4, DKK3, LAMA4, SPARC, RP5-1009N12.1, KRTAP1-5, CCN1, ADAMTS5,
IRX2-DT, SYVN1, ITGBL1, ARMCX2, GPC1, GPR39, MTHFD1P1, LAMB2, ISLR, FIBIN, SH3PXD2B, FSCN2, TCL1A, RP11-397A15.4, SNX7, SERPINE2, COL5A2, ITGA11, SPSB1, SERPINH1, TNC, OLFML3, H1-9P, COL1A1, COL5A1,
FAT1, BDKRB2, LOX, LAMB1, C11orf87, IGHM, SPOCK1, SYDE1, SIX2, PCDHGA12, ZCCHC24, CAVIN1, COL6A3, EVA1A, PPP1R3C, PRRX2, SIRT7, ANTXR1, ANGPTL2, SNED1, SCARA3, ADAMTS2, LOXL2, SERPINE1, PCBP4,
CD151, NQO1, NTN3, GMEB2, CALML6, PAMR1, GLIS2, BASP1, CLIC4, SPHK1, CD72, DCN, CRIM1, KITLG, TNFRSF12A, UTS2R, PTGFR, KIRREL1, PCDHGA4, PSD3, THY1, ADAM12, HRCT1, LAMA5, WLS,
TWIST2, RND3, IGKV2OR2-10, RPS6KA2, SNPH, SCARF2, GALNT5, BCL7A, PCDHGA2, ERRFI1, FOXO6, ETV1, CEP170B, MFGE8, NTN4, CAV1, BGN, CDH24, EXT1, TMEM171, NOTCH3, CALD1, PLEC, EFEMP1, TMEM158,
POSTN, CD248, MYO1B, TMEM47, GLIS1, ITGB1, NNMT, CDC25B, LUM, WNT5B, DBN1, CCN2, DIP2C, CH17-258A22.4, TIMP2, OSMR, SBF1, IQCJ-SCHIP1, ENG, VEGFA, COL3A1, FHOD3, PRSS23, COL4A2, SULF1,
SOX9, CD19, MXRA7, SMARCA4, BOK, KRT34, BLID, SSC5D, PTX3, RARG, NCOA5, CEMIP, COL12A1, RAB11FIP5, ADAM23, C1R, BDNF, EPAS1, HSPA12A, PLPP3, P3H3, TEAD1, FZD10, CERCAM, PCDHGC3,
SHISAL1, KLHL14, MYL9, RP11-834C11.12, DPYSL3, SPATA18, CCDC80, CTHRC1, NDUFB10, TBX18, TMEM184B, PPIC, HOXD8, IER5L, NCS1, C1S, AC131097.4, MEIS3P1, ATP2A3, ATOH8, CD276, MYOF, EMILIN1, TRAM2, EBF3,
KLC2, INTS1, TTC7A, CD22, VPS37D, IFNE, GPC6, ADAMTS12, TGFBR2, AHNAK2, TPM1, KRTAP1-1, LRRC73, RASAL1, ZC3H18, FBXL7, GGN, COL4A1, LRP10, TRNP1, TBC1D16, PLOD1, CNOT12, KCNK15, CCND1
